# PMC6961210-mmc4.xlsx-Heart UP-Ensembl Gene ID

Organism: Homo sapiens
Source: Enrichr library Rummagene signatures
Set type: gene sets mined from supplementary tables of open-access papers
Resource: https://rummagene.com/

Labelled up (560):
ASB11, GJA4, BMP10, PACSIN3, APOBEC2, RAMP3, MYL12A, LMOD2, LMO7, LIMS2, KLF15, MGST3, VWF, ABLIM1, MAP4, TSPAN9, PYGB, NTMT2, KLHL34, NCAM1, RETREG1, SMYD1, CHST3, KBTBD12, CMKLR1,
TOM1L2, MRPL41, INAFM2, TTLL1, CKM, SCN4B, RRAD, COX4I2, ANKDD1A, ADAMTS7, FABP3, ACO2, ADCY6, VCL, ASIP, NEK7, CRADD, GFOD1, CMTM5, RHBDL3, KCNJ18, CTHRC1, FLNC, HSPB2, HEY2,
FBLN5, ZBTB16, PKD1L2, FHL2, PDE6B, NUDT16, HRC, DDO, CHRNE, SLC41A1, SMIM30, ARHGAP31, NHERF2, GCOM1, CCDC9B, MTIF3, EIF1AX, MYO18A, SMYD2, MYPN, NPPB, SGSM1, LDB3, CS, GOT1,
CSRP3, SDHA, DNAJB4, SLC25A34, CLEC3B, MFN2, OPLAH, VIT, ATP2A2, SLC5A1, APOLD1, CALHM5, UNC45B, PRRX1, ST3GAL6, REM1, FSTL1, FYCO1, SELP, RTL8B, RPL3L, ITGBL1, GYS1, EPM2A, SHROOM4,
CORO6, VWC2, PPARGC1A, COXFA4, PLA2G5, LRRC32, CCM2L, TCAP, PRKACA, ADAMTSL3, LRMDA, NUDT7, MYL2, ASB2, MYBPHL, VLDLR, SBK2, VEGFB, GABARAPL3, ZBTB47, DNAJB5, NALF2, DCUN1D2, MAFK, LSMEM2,
FPGT-TNNI3K, PKIG, DAND5, NPAS2, MEOX1, MDH1, SORBS1, PPP1R12B, NRTN, USP13, ABRA, PLXDC1, WIPI1, TNNT2, C7, PRKAG2, POLR2M, ZNF106, UQCRFS1, SYNM, NDUFA5, TACC2, RAI2, CORIN, ZNF366,
ART3, ABLIM3, PRKN, ADSS1, FAM110D, LYNX1, BCO2, TMEM204, RILPL1, HPR, PTGDS, CAMK2D, FILIP1, SHE, TRIM54, KLHL31, NMRK2, TPM1, TGM2, GPD1L, ITGA7, OBSCN, DAPK2, TOGARAM2, CHADL,
TRIM63, COX7B, SGCA, SLC8A1, CDIN1, ROM1, PTGES3L, JPH2, TUBA3D, ANKRD1, HMCN2, KIAA1614, SMARCD3, RASL12, MYOZ2, EGLN3, F8, BZW2, PDLIM5, SNTA1, A4GALT, ADRB1, LARGE1, GGT5, MYL9,
NEBL, NPPA, TMEM143, MYBPC3, HSPA12B, COX6A2, C1QTNF1, IGSF9B, DOK7, CACNA1C, FITM1, AFAP1L1, SRL, LAMB2, MLIP, SSC5D, SLMAP, RNF207, KANK1, ENG, SPARCL1, RCAN2, KCNJ4, GPR17, DTNA,
RPS6KA2, KIF1C, SLC27A1, ADCY4, NOTCH4, GJA3, IP6K3, PPP1R3G, PGM5, ETFRF1, NIPSNAP2, CLIC4, UQCRB, SLC4A3, INPP5A, MYOM3, PKP2, KCNJ12, KIAA1755, MSRB2, MASP1, LMOD3, SSTR5, PLPP7, RTL8C,
WDR31, RBM24, CDH19, TECRL, RGS11, KCNJ8, ASB10, DUSP3, IL11RA, SMCO1, LHFPL6, COLQ, LRRC10, MAPK4, TNNI3K, GALNT17, FSD2, KCNIP2, LAMA2, C6, PPP1R3C, AQP7P3, INMT, GSN, PALLD,
ADAMTSL5, TMEM182, XIRP2, MYL7, SPAAR, MRAS, FAM216B, SCHIP1, OGDH, FGF18, THSD4, MTUS2, PRELP, EIF1AY, PERM1, HACD1, GSTM1, MOCS1, VIPR2, RBPMS, KBTBD13, DKK3, DPY19L2P1, TBX20, ZDHHC11,
RAMP2, CYGB, SLN, PHKG1, FAM110B, CCN5, SH3RF2, CDH2, PDHA1, CFL2, HSPB6, DRC8, ADAM23, SBK3, POPDC3, CCDC80, CRYAB, UQCRFS1P1, CAP2, TSPAN18, CTIF, MPC1, LDB2, SCARA5, NAV1,
HP, ADGRF5, FHOD3, TNXB, MYL3, SHISA4, PCDHGA12, PAM, DMD, ATOH8, TNXA, TBX5, EXOC6B, TNNI3, MYH7B, TXLNB, PCOLCE2, SIPA1L2, RBM20, AK1, TBX18, GABARAPL1, CDK18, ZDHHC11B, TNNC1,
MYH7, PRKAA2, SLC6A8, COQ8A, HEG1, SOBP, FN1, SGCD, MAP7D1, PPP1R14C, NDRG4, MYZAP, MYOM2, CMYA5, OTOGL, SMPX, RTL8A, ACTA1, ALPK2, ANO5, GSTM5, CYTH3, PPP1R1C, CAMK2B, MYOM1,
SYNPO2L, RYR2, TRDN, LYNX1-SLURP2, FITM2, CDH13, BTNL9, LPL, PLCL1, SLC25A12, KRABD3, LCN6, CCDC8, B3GALT2, CHRM2, TTN, ITGB1BP2, ETFDH, NRAP, FHL1, COX7A1, MTUS1, SORBS2, MYL12B, MXRA7,
HSPB3, TRIM55, CD300LG, NGF, LRRC2, SOX17, NTN1, MLYCD, TMEM132C, PDE1C, LRRC14B, MPP3, POPDC1, MMRN2, ATPAF1, PDK2, TLL2, NDUFS7, AQP7B, POU6F1, ABCA9, ADCY5, SLC2A4, PDE4DIP, SLC25A30,
PI16, PALMD, MYLK3, SGCB, DES, GSG1L, LCN10, PRADC1, SLC25A4, PGAP4, ASB15, ANKRD2, HADHB, HSPB8, INSYN1, SRPX, TNS1, NRP1, PPM1K, DPY19L2, IGSF5, DBNDD2, DACT3, MPRIP, PDE3A,
PDLIM3, S100A1, MAST2, POPDC2, SYNDIG1, SYNPO, SPHKAP, RBPMS2, SLC27A6, ASB18, HIF3A, KCNA5, CACNB2, PLCXD3, ABCA6, SCN5A, SAMD4A, IRX6, CKMT2, RHOQ, PRCD, CASQ2, EEF1A2, HEYL, LDHD,
AQP7, PLN, FAM180A, USHBP1, ACTC1, WNK2, COX5B, MYO18B, ABCC9, CYP2J2, CPT1B, DUSP26, SOX18, ADPRHL1, STYXL2, ALPK3, MAPKAPK3, CSDC2, ESAM, SGCG, PROS1, GATA4, CTNNA3, COQ10A, DMPK,
DHRS7C, KLHL38, SH3RF3, PPP1R3A, XIRP1, ECSIT, SELENOW, TINAGL1, HSPB7, ACTN2, CRIP2, PGPEP1L, SH3BGR, MVB12B, CLIC5, SCN7A, MED9, ADGRD1, DPY19L2P2, HAND2, TNFRSF11B, MAP3K20, RD3L, KANK2, ZNF846,
DIRAS1, TENM2, HTRA3, HYAL1, ADHFE1, FBXO40, PINK1, MYL4, GALNT16, SPEG, FUNDC2, ACYP2, FMO2, ACOT11, FXYD1, FBLN2, LRRC39, ATP1A2, MSRB3, PTP4A3, FGF12, PDK4, MB, TUBA3C, TIE1,
HHATL, PEBP4, GRIP2, DGKG, MYOCD, NEXN, ANKRD9, CRYM, MYH6, OMD

Study: PMC6961210
